metanephric glomerular capillary formation
Mus musculus, Gene Ontology annotations

The process that gives rise to a metanephric glomerular capillary. This process pertains to the initial formation of a structure from unspecified parts.

Identifier: GO:0072277
Parent terms: is a glomerular capillary formation; part of metanephric glomerulus vasculature morphogenesis
Aspect: biological process
Evidence codes: IEA electronic annotation; IGI genetic interaction; IMP mutant phenotype

Genes annotated directly (3):
- Pdgfrb (platelet derived growth factor receptor, beta polypeptide): involved in, IGI with Pdgfra PMID:11239463; IEA
- Pdgfra (platelet derived growth factor receptor, alpha polypeptide): involved in, IGI with Pdgfrb PMID:11239463; IEA
- Tcf21 (transcription factor 21): involved in, IMP PMID:12619136
